Transcription factor: CTCF (part 2 of 2)
Species: Drosophila melanogaster
Database: UniBind robust binding sites
Method: ChIP-seq peaks with a well-placed motif match, within 500 bases of a transcription start site

Genes with a site, most supported first, continued:
CR31958, TTLL4B, Cep97, CG3652, Cf2, CG3008, Jon25Bi, Marcal1, l(2)05714, CG14043, Col4a1, His3.3A, CG14036, sncRNA:128, tkv, TotM, mid, CG31915, CG11030, CG9171, Gpdh1, Kdm5, CG9107, Ube4A, Spn27A,
Nse1, nrv1, nrv2, Fgop2, CG13775, CG3430, snRNP-U1-70K, Ndae1, chm, CG7149, CG14535, CG7231, Cka, snoRNA:Psi28S-2648, Pvr, wol, RpS13, CSN8, Wdr82, grk, Sema1a, tRNA:Asp-GTC-1-5, tRNA:Asp-GTC-1-4, tRNA:Asp-GTC-1-6, borr,
CG13117, zf30C, Taf11, und, Bka, snoRNA:Me18S-A1576, Uhg2, CG5885, CG4598, asRNA:CR44873, CG5676, nmd, CG5056, Tmem214, abo, SCAR, Ge-1, Boh2, esc, CG14947, Rab6, Phae1, CG31759, nub, CCT4,
CG6153, CG5776, spict, CG5787, CG9933, CG16974, Edem2, CG9426, mRF1, B4, TM9SF4, CG9008, CG16890, Polr2C, mRpS23, CG46301, CG33090, mol, yellow-c, CIAPIN1, ck, CG33679, lncRNA:CR44867, heix, CG17328,
Idgf2, CG5888, Nubp1, CG13284, lncRNA:CR44409, Sgt, Sytalpha, CadN, Ntf-2r, bsf, CG15160, CG10336, Grip71, lncRNA:CR44769, tup, CG10621, lncRNA:CR44741, L2HGDH, mib2, Phb1, Hs2st, CG33116, Pmvk, PCNA2, CG10366,
CG10631, lok, vls, Taf13, CG13970, snoRNA:Me28S-C2645b, CG2614, CG31678, IKKepsilon, TM9SF2, asRNA:CR43809, CG46307, snoRNA:Me18S-A469, CG43346, CG8677, mir-9374, FBtr0445490_df_nrg, FBtr0445491_df_nrg, CG8671, invader4{}2241, invader6{}4869, Q{}4890, Cul2, nolo, CG1416,
Tif-IA, RpL5, lt, Spf45, lncRNA:CR45471, 1360{}5000, gypsy8{}5153, Not3, lncRNA:CR45472, l(2)09851, CG7791, tRNA:Lys-CTT-1-1, tRNA:Asn-GTT-1-3, tRNA:Asn-GTT-1-2, Ttc7, bin3, I{}1667, gypsy12{}2213, hlk, INE-1{}2360, Br140, Incenp, cos, so, CG11125,
Inos, CG1620, mEFTu2, M7BP, lncRNA:CR45267, Vps28, slv, Pabp2, CG42516, Pbp49, Rs1, RagC-D, CSN7, RyR, Pgi, Spt, CG8243, FBgn0033356, FBgn0053199, CG18659, Pkn, asRNA:CR45132, CG13955, CG12929, RpL31,
CG1902, CG30338, Uba1, dap, Etf-QO, Jra, mlt, lncRNA:CR46322, CG12909, SLO2, asRNA:CR45135, CG9067, Vhl, Egm, Buffy, Roc2, INE-1{}4480, ADD1, CCT5, CG42700, CG33626, Nup54, DUBAI, Tmem18, dgt5,
fdl, Amph, lncRNA:CR45279, Galphaq, CG45086, TppII, ND-MWFE, cid, bbc, Nadk1a, Nadk1b, jockey{}820, fl(2)d, CG13339, asRNA:CR44367, CtsL1, CG42806, tej, Tfb1, tra2, Spred, BEAF-32, asRNA:CR42254, Cyp6a20, CG10257,
pcs, jockey{}830, chn, CG8089, CG7544, scb, Trpm, lncRNA:CR44371, CG8180, CG8195, CG30089, Gpo1, CG8366, CG8314, Ric, Asph, Got1, CG8441, clu, krimp, CG4282, CG30096, DAT, asRNA:CR44375, fat-spondin,
tRNA:Ala-TGC-2-1, eIF3b, CG43324, Ns2, POSH, CCHa1-R, Sema1b, Uhg1, snoRNA:Me28S-G3081a, Dhit, olf186-M, thr, CG5757, CG5098, Dlip3, Dgp-1, CR45315, pen-2, CG5174, Pepck1, CG45087, Mctp, Jheh2, asRNA:CR46485, botv,
rib, CG11257, RpL11, hpo, CG11007, sm, Kpc2, tRNA:Lys-CTT-1-11, lncRNA:CR44628, PCNA, CG11200, RIC-3, CG10527, LSm1, tRNA:Trp-CCA-2-6, dom, CG30394, mahj, HmgD, LBR, Tango11, Synj, CG11170, MED16, asRNA:CR45152,
jockey{}872, Cdk9, bonsai, RpS24, CG9849, GrlHz, DCTN3-p24, tRNA:Ser-TGA-1-1, tRNA:Ser-TGA-2-1, Rpi, Ice1, CG3520, flea{}877, Rrp4, ItgaPS5, Ssrp, pippin, Nap1, kcc, Ak2, Chi, MAN1, Not11, IntS1, eEF5,
yki, Zfrp8, tamo, CG13585, Nurf-38, uri, Fcp1, CG3511, Mid1, CG12849, NKAIN, CG3760, CG2765, gsb, Ebp, CG33229, RhoGEF3, Ptpmeg, Sf3b3, snoRNA:Psi18S-1086, CG12502, Tirant{}899, Rabex-5, sturkopf, Herc4,
snoRNA:Psi28S-2622, sncRNA:CR43701, CG12091, asRNA:CR45813, Bgb, alphaCOP, Bro, CG17249, Vta1, CG7970, Srrm234, CG7974, Patj, HBS1, mu2, Cnb, Elp5, CG1275, RpL8, CG42245, CG34025, CG2162, Sk2, MnM, CG14966,
CG14960, Gtpx, lncRNA:CR45422, Rcd5, CG14995, Fit1, HDAC1, lncRNA:CR45438, lncRNA:CR43881, CG13707, Uev1A, Membrin, Myt1, PXo, CG33523, BS{}933, LanA, MED4, asRNA:CR43470, RhoGEF4, Rint1, mus312, mrva, CG42307, Srp19,
PGRP-SD, bip1, tRNA:Leu-CAG-1-5, tRNA:Leu-CAG-1-6, msk, Arp3, CG7550, mRpL36, CG43886, UbcE2M, Dhps, Arl5, CG7182, Cbl, mRpL12, Srp68, CG4911, Hsp23, Naa60, Ae2, Ciz1, iPLA2-VIA, lncRNA:CR46006, Gem3, galla-2,
Cpr67Fa2, Pfdn2, JIL-1, lncRNA:CR45251, Klp68D, viaf, rols, Sema5c, ND-SGDH, RhoGAP68F, Nrx-IV, Pbgs, INPP5E, CG10418, CG10663, CG10660, lncRNA:CR45681, CG10646, caup, Sap130, nebu, lncRNA:CR44559, CG10738, Tgi, DCTN1-p150,
CG6833, CG34244, Trl, lncRNA:marge, CG5114, Reck, sstn, CR43972, Pex3, CG32147, asRNA:CR45397, CG7255, CG13454, INE-1{}3389, dop, CG12301, mrn, CG7650, brm, Agpat4, CG33158, Prosbeta6, Su(P), CG4101, Dbp73D,
BS{}1017, Nrt, mus302, eIF3e, U4-U6-60K, Edc3, lncRNA:CR45165, mRpS26, Polr3D, lncRNA:CR45936, Mkp3, MESR6, Naxd, CG14079, asRNA:CR46048, asRNA:CR46047, ash1, Taf6, Lon, PIG-F, wnd, Oat, Prp3, Mi-2, Ac76E,
Gabat, Tom20, CG42674, Clc, CG17233, CG6951, kin17, Ide, RhoBTB, CG5498, CG32425, mTerf3, CG5104, siz, CG10581, chb, Tbc1d8-9, CG32436, COX8, Wnk, Polr2H, CycH, Nopp140, CG14561, lncRNA:CR43995,
INE-1{}2170, RpLP0, Ten-m, lncRNA:CR45962, ArfGAP3, CG32452, l(3)04053, CG7369, Ssl1, INE-1{}2752, lncRNA:CR43967, X{}1880, l(3)80Fg, CG14641, Lipt2, CG14650, gtwin{}4696, gypsy12{}5019, gypsy6{}5030, mir-9384, FBtr0445445_df_nrg, FBtr0445446_df_nrg, corto, ksr, Wdr33,
Rab23, Dcps, CG10979, CG42675, asRNA:CR46133, lab, Scr, Antp, H{}1735, rn, alpha-Est8, alphaTub84D, Rtnl2, CG2641, CG2747, CG10903, CG7483, CG8032, p, Unc50, CG9839, tRNA:Arg-TCG-2-4, Sf3b5, hyx, Rel,
Kdm2, pum, Ibf2, FER, CG9386, BckdhA, Unc-115a, CG8478, Snap24, FBXO11, Timp, Rfx, MED7, mRpL37, CG4565, Fdh, CG6621, transib2{}2850, RpL3, PGRP-LB, Mrp4, CG6959, CG6962, Ect3, KLHL18,
lncRNA:CR46013, Cyp9f3, Dip-C, pps, Desat1, Dm88{}lncRNA:alphagamma-element:CR32865[1311], invader1{}1658, lncRNA:CR46351, Gnmt, CtBP, Droj2, GILT1, omd, ems, NK7.1, Hexim, jvl, CG3817, mir-2493, FBtr0304477_df_nrg, FBtr0304478_df_nrg, CG42788, Caf1-55, ATPsynO, Fkbp39,
Cyfip, Ccm3, CG6136, AdamTS-A, Hmt-1, srp, CG6126, CG31287, lncRNA:CR45643, Scp2, lncRNA:iab4, CG18622, CG18213, Trm7-32, Dad, cal1, CG14322, CG7523, CG43102, CG7379, cpo, HMS-Beagle{}4853, Mdh2, Ada2a, Polr2D,
CstF64, CG31224, EndoA, Mpc1, CG42613, snRNP-U1-C, NP15.6, sqz, subdued, Naam, lncRNA:CR45047, TFAM, CG5412, Lrrk, CG31223, Synd, Atpalpha, asRNA:CR46045, Rab11, ppan, CG5793, slmb, C15, lncRNA:CR44032, CASK,
dnd, CG6678, Mitofilin, CG18596, Dph5, CG6937, CG33107, wge, Ctns, CG31365, CG31457, wda, Pex11c, CG10254, CG10214, CG10375, sba, CG31141, CG31142, LSm3, KrT95D, twin, cav, CG34290, CG5808,
Kaz, Stt3B, CG11839, TTLL5, CG31510, CG13653, Sil1, CG5112, E(spl)m3-HLH, CG12290, CG5455, CG14252, CG5521, CG3368, mRpS22, Gfat2, Hrb98DE, jockey{}2957, htt, Nepl19, alpha-Man-Ib, Pdhb, Atg14, Pglym78, CG11882,
Slbp, eEF1gamma, SP1029, CG2321, CG2006, CG1907, dmrt99B, CG15525, CG11504, CG7920, sima, Tpi, CG9743, tRNA:Leu-TAG-1-2, Fer2LCH, CG2218, CG15544, CG15561, CG34347, mod, krz, pan, Crk, Cr1a{}1703, S{}1511,
INE-1{}5937, CG11360, unc-13, CR43361, toy, PlexA, CG32816, INE-1{}4807, Vsp37A, CG13365, su(sable), Dredd, CG11417, CG12773, pck, snoRNA:M, snoRNA:Me28S-G980, Adar, Pgam5, CG14805, CG14817, east, Actn, CG4025, Mct1,
pcx, z, boi, mir-4955, Zw10, eIF3g1, Lint-O, CG2694, CG2685, CG2712, ttm50, w, hopper{}36, CG10804, VhaAC39-1, CG2938, dgt4, rb, ctp, HMS-Beagle{}2418, CG44774, snf, Sas10, Usp16-45, OtopLa,
MAPk-Ak2, CG42699, mof, lncRNA:CR44498, mab-21, lncRNA:CR44499, Efr, Rbcn-3A, schlank, CG15891, CG3815, CG12219, Mcm6, CG14440, sov, Setd3, ogre, Inx2, jockey{}80, Tom40, CR33222, snoRNA:Or-aca2, RpS6, snz, Tbh,
Smox, CG15343, CG1636, PIG-T, CG12112, lncRNA:CR44507, lncRNA:CR44508, Bx42, mei-P26, Larp7, mxc, ric8a, CG32695, Naxe, RhoU, Ypel, Hk, CG2909, INE-1{}5324, CG32679, sofe, CG2186, CG11122, CDK2AP1, CG15201,
mir-9370, FBtr0445463_df_nrg, FBtr0445464_df_nrg, CG1578, rudhira, fw, Chrac-16, Sec16, mir-9377, FBtr0445484_df_nrg, FBtr0445485_df_nrg, lncRNA:CR44619, hep, CG32638, CG4318, CG4332, Remo, CG15747, CG1662, Ype, lncRNA:CR44621, GstT4, Nadsyn, CG11151, Pdcd4,
asRNA:CR43833, Rtc1, rdgB, Nup93-1, jub, lncRNA:CR44655, pogo{}sbm[pogo128], Grx5, hiw, Cox17, dah, shtd, CG6294, Chsy, sog, Arp6, ArgRS, CG8578, tay, ND-20, CG42353, CG9917, CG32579, AnxB11, CG13014,
r, Nemp, Sap30, Rrp45, CG4768, CG4928, CG5445, B-H1, Ankle2, asRNA:CR44124, RhoGAPp190, beta-Spec, CG32554, Arp8, CG6769, CG6847, Sh, ari-1, por, Nt5b, Pgant7, Xrcc2, Hou, Ing3, CG34330,
CG7453, HP1D3csd, CG14196, CG32533, ksh, CG14207, Shawn, Naa20A, MKP-4, e(y)3, CG14223, Zw, asRNA:CR44512, S{}173, Phf7, CG9578, CG17065, CG15456, CG1695, Cbs, Stt3A, bves, slgA, asRNA:CR45611, CG14613,
CG14618, Cp110, S6kII, CG4822, CG3436, CG11555, mbm, CG3625, Plc21C, RpLP1, crq, shv, MED15, Sf3b1, Dbp21E2, mir-375, lncRNA:CR45345, FBtr0304183_df_nrg, FBtr0472769_df_nrg, dbe, TBC1D23, l(2)10685, asRNA:CR43767, IntS14, Plap,
CG31922, CG4887, NLaz, haf, RFeSP, Rrp40, CG15358, erm, tho2, Tbcd, CG11723, COX7AL2, Uch, CG34174, CG4267, Rad1, Sws1, ND-B17.2, Arpc5, Prosbeta4R1, CG31689, CG9961, Cwc25, HemK2, Snapin,
Tnpo-SR, colt, HINT1, CG2991, Ts, Bem46, Chd1, okr, CG3558, SerRS, CG17260, Mad, CG3277, CG3246, msl-2, ND-PDSW, drm, sob, CG2818, CG31955, CG3407, capu, INE-1{}4982, CG3702, Atet,
tRNA:Trp-CCA-2-1, CG15443, Paris, dpy, CG15635, CG3294, lncRNA:CR45297, Fnta, tank, CG12194, CG11927, smog, jet, CG8891, CG31917, SelT, Tfb5, CG14042, SP555, CG31650, eIF3h, senju, Rpn11, TpnC25D, vri,
cype, cl, CG7382, DIP-eta, CG14005, CG7239, rau, Ucp4B, CG9135, ND-51, CG13994, Kr-h1, lncRNA:CR45719, Rchy1, HemK1, CG9536, Trmt6, Ent2, cup, CG34310, Galt, Tsp, sens-2, x16, Coprox,
sip2, Sumo, mdg1{}5628, CR43142, Gart, Mnn1, Pvf3, CG13784, Wnt6, CG5958, CG5973, Myo28B1, lncRNA:CR44825, LKRSDH, Herp, r2d2, CG7115, asRNA:CR45008, 297{}323, Glyat, baf, Trf, MED20, Bsg, asRNA:CR45257,
Mcr, mon2, CG8673, CG8360, CG8292, Snx6, Btk, Scgalpha, CG7840, strat, mtsh, CG7781, CG7627, CG13392, Rcd4, CG13386, fy, emb, lncRNA:CR44991, Agpat2, prg, lmgB, lmgA, CG17834, 297{}327,
Hnf4, raw, rost, alien, CG18661, CG32982, CG3748, RpS28-like, numb, Cpr30B, jp, brwl, Apoltp, pelo, CG4364, mtDNA-helicase, RpS2, Srp54, Etl1, CG4592, Arglu1, CG5853, Dref, RpL13, obst-B,
eEF1delta, chico, Rsf1, Utx, CYLD, INE-1{}6201, l(2)SH0834, Usp14, CG4972, GATAd, lft, CG33303, Cdk1, mRpS7, Wdfy2, SmB, KdelR, Nse4, loh, lncRNA:CR45375, Grip75, Cog4, CG6144, CG6094, Myo31DF,
CG6415, CG6431, Nup107, CG6724, Nos, aurB, YL-1, Samuel, mre11, CG31705, Hacd1, Wdr81, Tom70, CG6770, lncRNA:CR44591, Trm1, snoRNA:SC35-b, mir-967, FBtr0304239_df_nrg, IFT43, PICK1, CG16972, Ski6, CG16812, Uvrag,
ND-B22, Bdp1, CG6565, CG42810, ics, Eato, S{}2327, CAH1, Adat1, CG16865, PolG2, GatC, lncRNA:CR31840, Dyrk2, wb, mTTF, asRNA:CR44850, elB, lncRNA:CR44733, dao, yuri, Cul3, esg, ND-B17, Gli,
CG3793, lncRNA:CR44868, CG46309, cact, Idgf3, Nepl8, CG5953, lncRNA:CR45354, her, CG13272, H{}3367, CG31743, CG32832, CG34313, beat-IIIb, Gr36a, Lrch, BicD, qua, asRNA:CR45715, CG5674, CG5681, JMJD4, Ptp36E, CG10211,
CG10413, CR42490, Mst36Fa, CG31751, tos, CG10383, CG10338, CG10376, CG10343, CG10348, lncRNA:CR44768, ham, CG10431, Ttc19, CG10470, l(2)37Cb, AsnRS, DCTN6-p27, pigeon, CG13086, RanGAP, Top3alpha, CG10132, lncRNA:CR43363, ref(2)P,
CG10337, msb1l, Hakai, COX4, fok, mRpS18B, Kua, lncRNA:CR43414, INE-1{}4758, CG2493, Hr38, Pomp, CG9328, CG31673, Oseg5, 1360{}478, lncRNA:CR44056, mAcon1, CG43345, crc, 1360{}493, F{}2237, 1360{}4178, invader2{}499, eEF2,
tio, lncRNA:CR33987, CycK, CG42748, CR43240, lncRNA:CR43241, Clamp, 1360{}1967, RpL21, CG17490, lncRNA:CR46268, Slmap, lncRNA:CR46450, Tim23, CG17683, RNASEK, ninja-Dsim-like{}4281, Cr1a{}3698, p120ctn, INE-1{}3202, 1360{}3667, INE-1{}3225, Rt1b{}2769, Cr1a{}3715, HB{}5077,
gypsy2{}5191, lncRNA:CR46064, baggins{}5090, Rt1b{}4528, Rt1b{}602, jockey{}2032, Idefix{}2604, Atf6, R1A1{}3039, INE-1{}2881, gypsy8{}3066, INE-1{}2483, Cr1a{}2571, gypsy8{}3067, Rt1b{}3597, Rt1b{}648, Max{}2940, INE-1{}3201, CG10417, lncRNA:CR42646, INE-1{}3208, gypsy12{}2932, gypsy12{}4980, G5{}3374, CG1344,
kune, INE-1{}5083, INE-1{}5091, Gp210, mle, INE-1{}5802, Pngl, CG7849, l(2)k09848, Ars2, tRNA:Arg-ACG-1-3, 1360{}1729, tRNA:Lys-CTT-1-5, tRNA:Arg-ACG-1-4, Pld, Rt1b{}710, Fmo-2, Opbp, CG15908, Hsepi, PGAP3, Zip42C.1, Mccc2, Epac, CG17002,
Tsp42Ee, Tsp42Ed, Tsp42El, Tsp42Eq, tRNA:Thr-AGT-1-2, hopper{}762, pk, Gadd45, Gr43a, kappaB-Ras, CG30503, INE-1{}3059, dpa, CG1603, lncRNA:CR44444, mRpL52, CG12107, HMS-Beagle{}3102, CG14764, CG2906, CG2915, nito, ACC, CG14762, mir-4981,
FBtr0309728_df_nrg, sut1, lncRNA:CR44068, Cyp4e2, mir-986, FBtr0304480_df_nrg, FBtr0472801_df_nrg, Cyp6a15Psi, Cirl, CG8635, lncRNA:CR44281, Acsl, Sec31, Tom7, flz, CG13743, ana, asRNA:CR45924, Boot, Mys45A, Phax, GstE13, CG8788, alc, CG44286,
Tsen15, Mad1, Drep2, wun, wun2, CG1827, CG12926, asRNA:CR44069, Prosalpha7, CG1671, PCB, asRNA:CR44293, CG12744, peo, INE-1{}3636, Sec24AB, Pdrg1, Pal1, lncRNA:CR45324, TER94, CG1407, magu, sel, PIG-N, mRpL42,
CG1371, egr, Pfk, Hr3, CG46321, Syb, RNaseZ, whd, asRNA:CR45134, Git, Elp2, Mat1, CG12341, CG7222, LTV1, asRNA:CR45136, cag, CG12942, ND-B14, CG7737, CG13216, Fbl6, Fpps, CG7745, san,
CG13204, CG30022, sprt, CG30026, Prip, atos, Tret1-1, Sobp, Mgtor, snoRNA:Me28S-A1322, MCPH1, otk, bsd, CG34232, CG8860, wash, SmF, CG13171, mIF3, lncRNA:CR44316, CG8841, garz, ana3, CG43204, CG8545,
vis, INE-1{}4971, CG8785, Nup188, CG13148, lncRNA:CR46336, NAT1, CG17019, Ack-like, Kdm4B, ValRS, CG4679, GstE14, CG4714, tRNA:Ile-AAT-1-3, ATP8A, cbc, mip120, fand, CG30484, CG16935, CG13344, Rpn13, eIF3m, CG8323,
mir-308, FBtr0304328_df_nrg, FBtr0472749_df_nrg, Opa1, Snrk, Usp20-33, CG8547, CR10102, Arc2, PRAS40, Polr1A, Blos1, CG12868, mspo, Cyp317a1, GPHR, CG11807, Xpc, unc-5, Pgant1, Vha36-1, CG8187, asRNA:CR45927, Flo1, CG30466,
CG8204, CG42524, fus, CG30091, Vha14-1, Impbeta11, Zasp52, Strn-Mlck, ATPCL, Ufc1, CG8388, CG8389, CG8399, CG8405, lbk, CG8435, Lis-1, Ptp52F, caly, CG44242, csul, fidipidine, Atg9, CG8060, Nup62,
RpS15, RpLP2, Idgf6, Sod2, lncRNA:CR44465, lncRNA:CR43417, CG34459, IntS8, Pkc53E, ste24a, AsnRS-m, Ehbp1, Paip1, Dark, RhoGEF2, asRNA:CR45144, GstS1, CG46491, tRNA:Leu-AAG-1-3, CG10939, Camp, Bap55, Lhr, CG14478, qkr54B,
CG34194, CG14480, tRNA:Phe-GAA-1-5, tRNA:Phe-GAA-1-4, P32, HPS4, swi2, CG6424, lncRNA:CR44417, CG34005, stau, Hsf, Pcl, CG5742, lolal, CG10914, GstE6, rswl, Prp19, GstE11, edl, FBgn0265625, CG42855, Phb2, CG43070,
CG11906, AANATL4, mip40, Tab2, Acadvl, CG9416, Fak, Spt5, betaTub56D, Tbcb, tRNA:Glu-TTC-1-3, lncRNA:CR46446, lncRNA:CR46490, Ate1, RpS18, CG13868, CG30154, Tcs1, Polr3K, CG43710, CG43711, insc, ND-B14.7, Treh, Rbpn-5,
Isha, hng1, CG4286, RpL29, Sgf29, CG10494, CG10433, CG10321, pirk, lncRNA:CR44750, Fili, CG34370, CG5819, wdp, CG13506, mRpS29, gas, RYBP, jbug, CG13527, blw, CG13532, flea{}876, twi, side-V,
CG3500, CG9875, CG30414, CG43795, RabX1, mi, Eglp2, retn, mRpL43, CG30183, CG5504, asRNA:CR45326, Sesn, CG46429, Nxt1, asRNA:CR44807, Snap29, CG5554, bgcn, Mtpbeta, Taldo, Stoml2, Fmo-1, CG3065, tsr,
Naa35, CG3356, INE-1{}2873, nord, nvy, asRNA:bsAS, PIG-Z, CG45069, Ir60e, ATPsynF, CG3548, Samtor, CG3894, CG12848, G2{}CG3894[iso-1], GstE12, TyrRS-m, CG3589, Dll, CG3650, Tina-1, emp, p130CAS, CG7049, Vdup1,
NitFhit, pyx, INE-1{}3916, lncRNA:CR42862, CG42846, snoRNA:Psi18S-996, miple2, CG32344, mth, Hipk, lncRNA:CR45808, Kah, MED14, CG3402, MED30, Rev1, lncRNA:CR45411, tRNA:Ile-TAT-1-1, bab2, rho, hfp, CG13926, ABCB7, CG33230, CG13919,
GV1, CG12025, Mfap1, zormin, CG5707, CG32301, ecd, tRNA:Cys-GCA-3-1, CG15877, Snup, CG42304, AhcyL1, CG12093, Atg2, mRpS35, CPT2, scramb2, CG1271, pogo{}916, CG16753, CG32486, Usp5, BtbVII, ND-30, Larp4B,
PIG-C, CG12016, Dpm2, kst, Drsl6, CG42324, CG10359, CG32262, enc, CG10863, CG14982, CG14985, Mul1, pav, CG15011, CG1309, CG15012, Fdx2, CG11342, DopEcR, slow, CG11357, CG32243, RhoGEF64C, CG4611,
CG10674, asRNA:CR45160, AlaRS-m, Fitm, Klp64D, Cyt-c1, Pfdn4, lncRNA:CR44518, sinu, Ppat-Dpck, CG13287, PolE2, CG5592, Egfrap, CG10479, CG13295, CG6610, fmt, D19B, CG43293, CG13299, CG42747, sgl, CG14829, BHD,
Neos, RpL18, asRNA:CR45822, Pura, CG7506, Ank2, Mcad, CG32365, INE-1{}6184, roo{}952, HP4, CG8209, FB{}nmo-FB-NOF, asRNA:CR45868, tRNA:Leu-CAG-1-2, Sarm, Cds, Uba2, RecQ4, cert, CG34461, GAPcenA, CG5989, lncRNA:CR44526, Cp16,
Tsp66E, mfr, orb2, CG5653, CG5021, smg, Doc2, CG4942, bol, Dhpr, 412{}962, Rdl, Slc45-1, PGRP-LC, PGRP-LF, Hsp26, asRNA:CR45872, Srg3, HeT-A{}2174, Cr1a{}968, CG3448, ghi, CG3437, CG16711, CG18178,
CG14174, Dronc, CG6685, CG32061, CG8003, CG6409, Cpr67Fa1, CG32073, wls, Adck5, CG6163, lncRNA:CR45036, Fuca, CG6083, PCID2, TfIIEalpha, Sugb, Dph1, twy, CG10907, vers, CG11560, eIF3l, Ak1, CG32100,
CG10616, Gcn5, ver, nst, mirr, CG10984, CG10973, Vps13D, Hip1, Sf3a2, CG42588, Cul6, snoRNA:Me28S-A774a, snoRNA:Psi28S-3327a, caps, SP, lncRNA:CR43911, Nplp2, cmb, stv, Abp1, Rt1b{}990, CG8833, CG6650, endos,
asRNA:CR46067, Pex1, D, nuf, CG43246, CG43121, tRNA:iMet-CAT-1-4, tRNA:iMet-CAT-1-5, bmm, Tdrd3, NHP2, Tom, Prosbeta2, mRpL39, GlyRS, CG12316, asRNA:CR45396, Best3, CG7275, MsrA, CG7739, SCCRO, AIMP2, pHCl-1, jockey{}1009,
Arl1, PolD1, lncRNA:CR45446, Tasp1, SsRbeta, CG32152, Tmx3, l(3)72Dn, PDCD-5, MED10, CG13064, Golgin104, Tcs3, TyrRS, aos, mbf1, spd-2, Apl, CG4098, asRNA:CR45865, Mo25, zetaCOP, CG9951, lncRNA:CR45898, roo{}1018,
Cpr73D, CG7730, Ilp8, lncRNA:CR45756, CG7724, tRNA:Pro-CGG-2-2, COX7B, Sec3, frc, Coq4, Oatp74D, snoRNA:Edc3-a, CycT, Vps60, anchor, Crtc, NUCB1, Tsp74F, Prestin, Wdr92, CG13698, CG13699, rpr, not, CG3902,
arx, CG6843, CG6839, jockey{}1045, mRpL21, rept, Aldh7A1, CG14085, Gbs-76A, Cpr76Ba, Gbeta76C, CG8765, Kap-alpha1, CG14104, trc, CG32221, asRNA:CR43889, Su(z)12, Pfdn6, Grasp65, CG14182, Lamtor1, CG14186, lncRNA:CR44679, gig,
CG17147, Spn77Ba, asRNA:CR43875, CG33969, CG5262, Las, Psn, BNIP3, Rcd2, knrl, kni, CG4074, CG4186, asRNA:CR46484, ko, ICA69, Eip78C, ppl, rgn, CG5664, Hr78, asRNA:CR43933, Rpn10, VhaM9.7-b, CRIF,
SMC5, EMC10, MED1, CG7370, eg, PolH, CG7133, CG7130, olf413, laza, lncRNA:CR46348, CG33769, CG33770, lncRNA:CR45659, CG33169, Arf1, CG11109, asRNA:CR45969, lncRNA:CR45661, CG12768, INE-1{}2726, 297{}1105, Doc4{}3915, CkIIalpha, S{}1121,
gypsy8{}4440, gypsy8{}5282, alpha-Cat, INE-1{}4070, ND-MLRQ, mir-4942, FBtr0309730_df_nrg, INE-1{}4569, INE-1{}4074, Rt1b{}5878, gypsy8{}2959, G2{}4634, gypsy8{}2962, scro, MED21, lncRNA:CR45177, vtd, lncRNA:CR45181, snoRNA:Me18S-C419, lncRNA:CR46250, Stalker3{}6585, 1360{}6425, INE-1{}3618, TwdlG, Nepl11,
mir-929, FBtr0304265_df_nrg, FBtr0472809_df_nrg, Vps24, CG1103, Skp2, CG14646, CG14647, CG9853, CG31523, Fip1, smash, BS{}4517, CG44088, Gnf1, RabGGTa, dpr16, lncRNA:CR45793, CG31542, CG34277, Polr2F, hd, I{}5202, POLDIP2, HDAC3,
Hcs, CG45100, Snm1, CG12170, plx, Sec20, dgrn, CG1077, Osi6, TfIIFalpha, CG1024, Dmtn, pb, Ama, lncRNA:CR45593, lncRNA:CR45559, lncRNA:CR45899, gfzf, sas, asRNA:CR45909, thw, lncRNA:CR44334, CG1142, scaRNA:MeU5-C46, alpha-Est7,
Sp7, dsx, CD98hc, PIG-H, CG2698, Kmn2, CG3223, CG11052, lncRNA:CR44331, CG9667, Arl8, Tc1-2{}2278, CG9636, CG18749, CG33722, mRpL1, tex, mir-4918, FBtr0309673_df_nrg, Poxm, COX7AL, DppIII, CG7963, CG45263, pch2,
mRpS18A, CG31460, Dhod, Sys1, mRpL19, CG8043, CG11755, CG8112, IscU, CG8379, CG11964, CG11986, GstZ2, phu, RhoL, by, mura, lncRNA:CR42549, CG9399, CG8301, sisRNA:CR46357, PpD3, CG12945, CG9467, CG8526,
CG46467, lncRNA:CR45054, CG12814, Sirt6, pont, CG6293, cwo, hth, I{}2832, Skel, pug, CG14683, CG46459, CG31278, asRNA:CR45016, TfIIFbeta, Rbp1, CG6574, asRNA:CR45195, CG6693, snoRNA:Me18S-C1096, Arfip, CG17721, INE-1{}2852, Irbp,
mgr, Ipo9, ninaG, Sptz, CG10898, CG14711, Lk6, Sbf, ClC-a, CG31368, mthl5, Cad87A, CG31211, aurA, CG3281, CG12213, GC1, lncRNA:CR45582, CG4066, lncRNA:CR46015, GstD11, CG17202, NANS, Aos1, Srlp,
CG17207, CG46427, Dm88{}1659, lncRNA:alphagamma-element:CR32865, invader1{}1315, mbo, Su(fu), Arp1, l(3)87Df, CG46280, CG46281, CG34308, mdg3{}1351, Ace, Su(var)3-7, TBC1D5, CG9799, Dpm3, side-IV, asRNA:CR17025, asRNA:CR46354, B52, kmr, tRNA:Phe-GAA-1-7, tRNA:Phe-GAA-1-6,
tal-1A, tal-2A, tal-3A, tal-AA, Nsf2, CR46415, Ipp, Orc2, CG9922, foxo, CCHa1, Abi, Set8, HtrA2, Pde6, CG14851, CG14852, kibra, btsz, dpr9, Gyc88E, Mau2, CG31344, tefu, Hsc70-4,
CG42404, MRG15, ear, ea, CG6236, SerRS-m, Surf4, CG31301, CG42726, CG42727, Atg4b, Hibch, maca, CG9590, c(3)G, Acyp2, rec, spn-E, ND-23, CG31183, CG4287, CG5516, IKKbeta, CG5013, lncRNA:CR45212,
msps, Bin1, sra, gish, CSN5, Der-2, Decay, CG42342, Ccdc114, Fas1, Arl6IP1, CCT3, modSP, INE-1{}5717, Ubx, mir-iab-4, FBtr0304424_df_nrg, FBtr0304521_df_nrg, FBtr0304522_df_nrg, Adsl, Ns1, mRpS11, GckIII, cher, Eh,
CG5823, lncRNA:CR46035, Pxt, Alg1, F{}1382, tRNA:Gly-TCC-1-3, tRNA:Gly-TCC-1-4, Cbp20, CG7218, cdm, CG12321, CG7168, moi, Tgs1, eIF1A, Vps39, Nup43, tRNA:Pro-TGG-1-5, CG7706, PGS1, gwl, CG7720, gukh, CG6005, CG14286,
CG5555, myd, Scsalpha2, snoRNA:Me18S-A1374, Nup58, Ask1, Surf6, RhoGAP92B, Xport-A, Xport-B, CG4424, CG4854, trem, idc, Regnase-1, CG15922, snoRNA:Psi18S-301, Septin2, Srp72, asRNA:CR46044, CG31195, snoRNA:CG31191-a, Trm7-34, Usp8, Ddrgk1,
Rab1, tin, lbl, lncRNA:Irar, lncRNA:CR44034, asRNA:CR46055, CG31176, CG5849, lsn, Eip93F, mRpL35, CG6028, ND-42, JMJD6, Muted, CG7071, tRNA:Ser-GCT-2-4, tRNA:Ser-GCT-2-5, tRNA:Ser-GCT-1-1, CG13850, lqfR, Nop56, mats, CG12499, AP-2mu,
Pfdn5, loco, CG45049, Dcr-1, CG6985, p53, Ublcp1, sav, lncRNA:CR46090, ATPsynCF6, Sec13, GILT2, CG10365, Ndc1, AP-1sigma, Epp, Syx1A, p38a, CG6178, mora, CG5515, SMC6, Spase22-23, lncRNA:CR45217, Orct,
shps, INE-1{}2285, CG18528, CG13623, ana1, REPTOR, AstA, Saf-B, CG7006, CG3744, CG11089, CG31381, asRNA:CR44267, Hr96, EMC6, CG31109, Mocs2B, Clbn, Mocs2A, RpS27, Nup37, sisRNA:CR46364, CG11857, CG31087, XNP,
asRNA:CR45208, CLS, lncRNA:CR46102, Vps2, Cmpk, RpL34a, Cipc, tx, CG43117, CG6425, Yif1, lncRNA:CR45563, CG5500, CG46339, CG14253, CG5815, gb, CG6066, CG5880, 412{}1431, CG6051, grass, CG5646, sncRNA:157, Mtl,
Hsdl2, Sce, CG12880, CG5003, RpL4, CG4951, betaTub97EF, Ppn, Noa36, WASp, spg, Sirt7, asRNA:CR46107, CG11899, Mesh1, lncRNA:CR31044, mir-279, Kul, Drice, Vps16B, CR31032, Zip99C, CG34133, CG31038, CG7903,
Sas-6, Bet5, CG9737, heca, lncRNA:CR46219, Chchd3, Mayo, lncRNA:CR43458, mRpL32, qless, Gcn2, Ugt35D1, PNPase, Gprk2, RpL6, Med, lncRNA:CR45565, CstF50, CG11563, awd, Rift, CG2003, INE-1{}4005, Map205, Tc3{}4801,
I{}1487, Rad23, BS3{}5390, Hcf, dati, mir-9385, FBtr0445478_df_nrg, FBtr0445479_df_nrg, jockey{}1510, BS3{}6052, Taf3, Asator, ND-49, onecut, bt, Sox102F, Gyf, INE-1{}2713, mGluR, INE-1{}2772, 4E-T, 1360{}1546, INE-1{}3309, INE-1{}3327, sv,
1360{}1561, INE-1{}3966, TART-A{}4601, ninja-Dsim-like{}5478, HeT-A{}6282, FBtr0304372_df_nrg, asRNA:CR45797, CG17896, vnd, sdk, CG5273, Rbf, CG3021, CG11638, CG32814, baggins{}11, Cdc45, Rpp21, CG11403, fs(1)N, DAAM, Naa30A, Ns3, CG14777, Mur2B,
br, dor, hfw, CG14803, Pex5, Vps26, Hr4, Stalker2{}22, asRNA:CR44381, Rtca, asRNA:CR44382, CG4045, ph-p, Nmd3, CG17776, SmydA-8, CG3091, temp, AANATL7, CG13760, egh, Tsp3A, Seipin, eIF2Bbeta, dwg,
crm, CG12498, CG3603, CG14270, CG10803, CG2875, 17.6{}44, CR33221, HIP, ec, Glos, lva, CG6428, asRNA:CR45481, Cmtr1, CG15375, Nsun2, gypsy12{}2403, Usf, CG15912, CG11436, CG3527, Alms1a, pon, Pdha,
CG6927, CG32772, CG15465, rg, Cdk7, dhd, TrxT, CG15930, Mcm3, CG3309, lncRNA:CR45517, Vsx2, Tre1, PGAP1, CG33080, CG3097, lncRNA:CR45668, CG3726, fs(1)M3, sqh, dtn, Josd, Spt6, CG15894, dx,
pigs, Pink1, transib4{}75, lncRNA:CR43496, Coq7, bou, CG3032, CG4593, CG12541, CG1677, CG15035, CG12155, hdm, Ykt6, orion, mys, UbcE2H, CG10555, CR15345, Miga, Es2, IntS4, spirit, Crag, CG12659,
Hexo2, CG2004, CG1785, l(1)G0020, CG1789, CG44325, CG7246, HP1b, CG32708, fend, NdufA3, INE-1{}4700, CG12121, amx, CG17754, Aladin, mgl, l(1)G0320, CG15317, LPCAT, lncRNA:CR44016, Sp1, CG33557, Cht6, ATPsyndelta,
asRNA:CR43959, CG32687, Rph, sesB, CG15209, sbr, Pgls, CG15208, CG2076, CG2061, Lint-1, Pa1, Spase25, FucT6, prtp, lncRNA:CR45618, asRNA:CR44962, Cyp28c1, CG10353, SelG, Cyp318a1, Mks1, mdu, CG2540, Smr,
asRNA:CR45623, Paics, pira, Pde9, CG4404, Brms1, fne, Mur11Da, CG15717, CG1622, lncRNA:CR45018, IP3K2, RpS15Aa, Tango2, CG2691, CG12177, Nna1, CG32625, CG11674, mRpL38, CG42271, CG32599, CG9400, sbm, NetB,
CG32590, Flo2, CG45064, CG45065, opm, Lsd-2, gce, Scamp, CG11655, Grip128, Alg14, CG6340, CG12708, CG8128, CG9240, Hap40, HUWE1, MagR, CG12379, CG15602, sordd2, PGRP-LE, Chc, lncRNA:CR32582, INE-1{}3538,
UBL3, CG15914, CG16952, CG8924, CG8939, CG3679, CG9915, CalpC, CG9921, CG34015, eIF4H1, Arp2, SMC3, Ubc7, CG4678, CG9609, CG4789, Rai1, CG13005, CG4829, CG45002, mei-218, mei-217, RpS5a, CG8915,
f, CG43658, CG12991, CG8289, CG5800, par-6, CG8188, Taf9, upd1, Ggt-1, wgn, Rip11, fu, CG18259, shop, CG7322, INE-1{}4983, CG7889, CG8051, kek5, INE-1{}5609, Tao, CG14210, Rcd-1, Sec61gamma,
G5A{}5651, Mer, CG14232, CG14230, meso18E, lncRNA:CR44889, AP-1-2beta, zld, THADA, Rab10, CG17068, CG1504, CG1812, run, shakB, R1A1{}6004, CG32512, anox, SLIRP1, fliI, tty, sol, asRNA:CR45612, Ddx56, GCS2alpha,
INE-1{}2000, G6{}2650, H{}2157, 1360{}2160, 1360{}237, CG14621, CG12576, l(1)G0196, su(f)
